kidney development
Homo sapiens, Harmonizome dataset GO Biological Process Annotations 2025

The process whose specific outcome is the progression of the kidney over time, from its formation to the mature structure. The kidney is an organ that filters the blood and/or excretes the end products of body metabolism in the form of urine. (Gene Ontology, GO_0001822)

Link: http://amigo.geneontology.org/amigo/term/GO:0001822
Set type: biological process
Association: gene-biological process associations from curated gene annotations
Measurement: association by literature curation

Genes (73):
- TGFB2 (transforming growth factor beta 2)
- PYGO2 (pygopus family PHD finger 2)
- CEP290 (centrosomal protein 290)
- ITGA8 (integrin subunit alpha 8)
- GDF6 (growth differentiation factor 6)
- MMP12 (matrix metallopeptidase 12)
- C1GALT1 (core 1 synthase, glycoprotein-N-acetylgalactosamine 3-beta-galactosyltransferase 1)
- IFT27 (intraflagellar transport 27)
- ACE (angiotensin I converting enzyme)
- SULF2 (sulfatase 2)
- TFAP2B (transcription factor AP-2 beta)
- CYP4A11 (cytochrome P450 family 4 subfamily A member 11)
- VANGL2 (VANGL planar cell polarity protein 2)
- CENPF (centromere protein F)
- LHX1 (LIM homeobox 1)
- SIX2 (SIX homeobox 2)
- PAX8 (paired box 8)
- SIX1 (SIX homeobox 1)
- HNF1B (HNF1 homeobox B)
- NIPBL (NIPBL cohesin loading factor)
- WNT4 (Wnt family member 4)
- TFAP2A (transcription factor AP-2 alpha)
- SOX4 (SRY-box transcription factor 4)
- HAS2 (hyaluronan synthase 2)
- GATA3 (GATA binding protein 3)
- PKD1 (polycystin 1, transient receptor potential channel interacting)
- TCF21 (transcription factor 21)
- GREB1L (GREB1 like retinoic acid receptor coactivator)
- AGTR1 (angiotensin II receptor type 1)
- WT1 (WT1 transcription factor)
- SULF1 (sulfatase 1)
- NF1 (neurofibromin 1)
- GDNF (glial cell derived neurotrophic factor)
- VEGFA (vascular endothelial growth factor A)
- CTSH (cathepsin H)
- OSR1 (odd-skipped related transcription factor 1)
- TGFBR1 (transforming growth factor beta receptor 1)
- INVS (inversin)
- SHH (sonic hedgehog signaling molecule)
- HELLS (helicase, lymphoid specific)
- BMP7 (bone morphogenetic protein 7)
- NPHP3 (nephrocystin 3)
- CYP4A22 (cytochrome P450 family 4 subfamily A member 22)
- FGF8 (fibroblast growth factor 8)
- KCTD11 (potassium channel tetramerization domain containing 11)
- ZBTB16 (zinc finger and BTB domain containing 16)
- HYAL2 (hyaluronidase 2)
- PYGO1 (pygopus family PHD finger 1)
- PROX1 (prospero homeobox 1)
- IFT54 (intraflagellar transport 54)
- AGXT (alanine--glyoxylate aminotransferase)
- IFT88 (intraflagellar transport 88)
- PRKX (protein kinase cAMP-dependent X-linked catalytic subunit)
- PCSK9 (proprotein convertase subtilisin/kexin type 9)
- CORIN (corin, serine peptidase)
- ROBO2 (roundabout guidance receptor 2)
- STRA6 (signaling receptor and transporter of retinol STRA6)
- BAG6 (BAG cochaperone 6)
- IFT25 (intraflagellar transport 25)
- GLI2 (GLI family zinc finger 2)
- BMP4 (bone morphogenetic protein 4)
- OSR2 (odd-skipped related transciption factor 2)
- ZNG1A (Zn regulated GTPase metalloprotein activator 1A)
- PAX2 (paired box 2)
- WFS1 (wolframin ER transmembrane glycoprotein)
- SALL1 (spalt like transcription factor 1)
- FOXC1 (forkhead box C1)
- SOX17 (SRY-box transcription factor 17)
- FGF10 (fibroblast growth factor 10)
- PCSK5 (proprotein convertase subtilisin/kexin type 5)
- ARL3 (ARF like GTPase 3)
- KANK2 (KN motif and ankyrin repeat domains 2)
- CITED1 (Cbp/p300 interacting transactivator with ED-rich tail 1)
